Organism: Mus musculus
Source: miEAA, GO Annotations indirect mature

microRNAs (2):
mmu-miR-149-5p, mmu-miR-155-5p

microRNA set: NF-kappaB-inducing kinase activity (GO:0004704)
